microRNA set: Glycosphingolipid biosynthesis - lacto and neolacto series
Species: Mus musculus
Database: miEAA, KEGG mature

microRNAs (65):
mmu-let-7b-5p mmu-miR-101a-3p mmu-miR-101b-3p mmu-miR-1195 mmu-miR-1199-5p mmu-miR-124-3p mmu-miR-129-5p mmu-miR-136-5p mmu-miR-149-5p mmu-miR-15a-5p mmu-miR-17-5p mmu-miR-181a-5p mmu-miR-185-5p mmu-miR-190a-5p mmu-miR-1943-5p mmu-miR-19b-3p mmu-miR-1b-5p mmu-miR-200a-3p mmu-miR-208a-5p mmu-miR-223-3p mmu-miR-24-3p mmu-miR-297a-5p mmu-miR-297b-3p mmu-miR-297b-5p mmu-miR-297c-5p
mmu-miR-301b-3p mmu-miR-3089-5p mmu-miR-3106-5p mmu-miR-329-3p mmu-miR-340-5p mmu-miR-3473a mmu-miR-3572-3p mmu-miR-362-3p mmu-miR-362-5p mmu-miR-363-5p mmu-miR-376c-3p mmu-miR-381-3p mmu-miR-466a-3p mmu-miR-466b-3p mmu-miR-466c-3p mmu-miR-466d-3p mmu-miR-466d-5p mmu-miR-466e-3p mmu-miR-466f-3p mmu-miR-466i-3p mmu-miR-466i-5p mmu-miR-466k mmu-miR-466l-5p mmu-miR-466m-3p mmu-miR-466n-3p
mmu-miR-466o-3p mmu-miR-466p-3p mmu-miR-467f mmu-miR-467g mmu-miR-5098 mmu-miR-539-3p mmu-miR-590-3p mmu-miR-669f-3p mmu-miR-677-5p mmu-miR-686 mmu-miR-692 mmu-miR-741-3p mmu-miR-7b-5p mmu-miR-882 mmu-miR-9-5p
